synaptic vesicle
Danio rerio, Gene Ontology annotations

A secretory organelle, typically 50 nm in diameter, of presynaptic nerve terminals; accumulates in high concentrations of neurotransmitters and secretes these into the synaptic cleft by fusion with the 'active zone' of the presynaptic plasma membrane.

Identifier: GO:0008021
Parent terms: is a exocytic vesicle; part of presynapse
Child terms with annotated genes: synaptic vesicle membrane (51)
Aspect: cellular component
Evidence codes: IBA biological aspect of ancestor; IDA direct assay; IEA electronic annotation; ISS sequence or structural similarity

Genes annotated directly (5):
- cdk16 (cyclin dependent kinase 16): colocalizes with, IBA
- cops4 (COP9 constitutive photomorphogenic homolog subunit 4 (Arabidopsis)): is active in, IBA | located in, IEA
- dclk2a (doublecortin like kinase 2a): located in, IDA PMID:20097902
- slc17a6a (solute carrier family 17 member 6a): located in, ISS
- slc17a6b (solute carrier family 17 member 6b): located in, ISS

Genes annotated directly: is active in, IBA (21):
ap2m1a, ap2m1b, bin1a, bin1b, clcn3, ngfa, ngfb, ntf3, ntf4, picalmb, rab3b, rab3c, rab3da, rab3db, septin5b, slc6a17, snapin, syngr1b, syngr2b, syt7a, zgc:63587

Genes annotated directly: located in, IEA (13):
cops5, rogdi, syn1, syn2a, syn2b, syn3, synpra, synprb, sypa, sypb, sypl1, sypl2a, sypl2b

Further genes annotated to more specific terms (39):
- rph3ab (rabphilin 3A homolog (mouse), b)
- slc18a2 (solute carrier family 18 member 2)
- atp6v0ca (ATPase H+ transporting V0 subunit ca)
- tmem163a (transmembrane protein 163a)
- syt7b (synaptotagmin VIIb)
- mctp1a (multiple C2 domains, transmembrane 1a)
- slc30a2 (solute carrier family 30 member 2)
- lamp5 (lysosome associated membrane protein 5)
- phaf1 (phagosome assembly factor 1)
- slc17a5 (solute carrier family 17 member 5)
- syt5b (synaptotagmin Vb)
- sv2a (synaptic vesicle glycoprotein 2A)
- si:ch1073-513e17.1 (si:ch1073-513e17.1)
- tmem163b (transmembrane protein 163b)
- syt13 (synaptotagmin XIII)
- syt2b (synaptotagmin IIb)
- slc17a8 (solute carrier family 17 member 8)
- ptprda (protein tyrosine phosphatase receptor type Da)
- sv2ca (synaptic vesicle glycoprotein 2Ca)
- slc17a7b (solute carrier family 17 member 7b)
- dnm1l (dynamin 1L)
- dtnbp1a (dystrobrevin binding protein 1a)
- scamp5b (secretory carrier membrane protein 5b)
- slc18b1 (solute carrier family 18 member B1)
- sv2bb (synaptic vesicle glycoprotein 2Bb)
- atp6v1g1 (ATPase H+ transporting V1 subunit G1)
- atp6ap2 (ATPase H+ transporting accessory protein 2)
- atp6v0a1b (ATPase H+ transporting V0 subunit a1b)
- syt2a (synaptotagmin IIa)
- otofb (otoferlin b)
- mctp2a (multiple C2 domains, transmembrane 2a)
- stx1a (syntaxin 1A (brain))
- borcs5 (BLOC-1 related complex subunit 5)
- svopa (SV2 related protein a)
- syt5a (synaptotagmin Va)
- syt8 (synaptotagmin VIII)
- syt1a (synaptotagmin Ia)
- scamp5a (secretory carrier membrane protein 5a)
- otofa (otoferlin a)
